# PMC3334621 F7

Organism: Homo sapiens
Source: Enrichr library PFOCR Pathways 2023
Set type: genes read from a pathway figure of a published paper
Resource: https://pfocr.wikipathways.org/

Genes (24):
NCSTN TAB1 TAB2 ATR BAD FADD HIPK2 RS1 NF1 SMAD4 MAX BAX GRB2 ATM FAS SMAD7 JUN GRP RAN GAN CRK WNT1 LEF1 CD2

Study: PMC3334621
